Organism: Homo sapiens
Source: CellMarker 2.0 (part 3 of 3)
Tissue: Lung
Condition: normal

Marker genes, continued:
- PWARSN: single-cell sequencing (PMID 30069046)
- PXMP4: single-cell sequencing (PMID 30069046)
- PYCR3 (pyrroline-5-carboxylate reductase 3): reported as PYCRL; single-cell sequencing (PMID 30069046)
- QPCTL: single-cell sequencing (PMID 30069046)
- QPRT: single-cell sequencing (PMID 30069046)
- QRFPR: single-cell sequencing (PMID 30069046)
- QRSL1: single-cell sequencing (PMID 30069046)
- RAB17: single-cell sequencing (PMID 30069046)
- RAB27A: single-cell sequencing (PMID 30069046)
- RAB42: single-cell sequencing (PMID 30069046)
- RABGGTA: single-cell sequencing (PMID 30069046)
- RAD51-AS1: single-cell sequencing (PMID 30069046)
- RAD9A: single-cell sequencing (PMID 30069046)
- RALGDS: single-cell sequencing (PMID 30069046)
- RAMP2-AS1: single-cell sequencing (PMID 30069046)
- RASA3: single-cell sequencing (PMID 30069046)
- RASEF: single-cell sequencing (PMID 30069046)
- RASSF8: single-cell sequencing (PMID 30069046)
- RAX2: single-cell sequencing (PMID 30069046)
- RBBP5: single-cell sequencing (PMID 30069046)
- RBM25: single-cell sequencing (PMID 30069046)
- RBM34: single-cell sequencing (PMID 30069046)
- RBM41 (RNA binding motif protein 41): single-cell sequencing (PMID 30069046)
- RBM6 (RNA binding motif protein 6): single-cell sequencing (PMID 30069046)
- RBMS2: single-cell sequencing (PMID 30069046)
- RC3H1: single-cell sequencing (PMID 30069046)
- RFC2: single-cell sequencing (PMID 30069046)
- RFPL1S: single-cell sequencing (PMID 30069046)
- RIMKLA (ribosomal modification protein rimK like family member A): single-cell sequencing (PMID 30069046)
- RINL: single-cell sequencing (PMID 30069046)
- RNASEH1 (ribonuclease H1): single-cell sequencing (PMID 30069046)
- RNASEH1-DT: reported as RNASEH1-AS1; single-cell sequencing (PMID 30069046)
- RND2: single-cell sequencing (PMID 30069046)
- RNF139-DT: reported as RNF139-AS1; single-cell sequencing (PMID 30069046)
- RNF14: single-cell sequencing (PMID 30069046)
- RNF149: single-cell sequencing (PMID 30069046)
- RNF170: single-cell sequencing (PMID 30069046)
- RNF207: single-cell sequencing (PMID 30069046)
- RNF41: single-cell sequencing (PMID 30069046)
- RNPC3: single-cell sequencing (PMID 30069046)
- ROR1-AS1: single-cell sequencing (PMID 30069046)
- RP1 (RP1 axonemal microtubule associated): single-cell sequencing (PMID 30069046)
- RPL21P44: single-cell sequencing (PMID 30069046)
- RPL7L1 (ribosomal protein L7 like 1): single-cell sequencing (PMID 30069046)
- RPLP0P2: single-cell sequencing (PMID 30069046)
- RPUSD2: single-cell sequencing (PMID 30069046)
- RRP7A: single-cell sequencing (PMID 30069046)
- RRP7BP: reported as RRP7B; single-cell sequencing (PMID 30069046)
- RSAD2: single-cell sequencing (PMID 30069046)
- RSKR: reported as SGK494; single-cell sequencing (PMID 30069046)
- RSRP1: single-cell sequencing (PMID 30069046)
- RTL10: reported as C22orf29; single-cell sequencing (PMID 30069046)
- RUBCN: reported as KIAA0226; single-cell sequencing (PMID 30069046)
- S1PR3: single-cell sequencing (PMID 30069046)
- SACK1E: single-cell sequencing (PMID 30069046)
- SAMD4B: single-cell sequencing (PMID 30069046)
- SAMD7: single-cell sequencing (PMID 30069046)
- SART1: single-cell sequencing (PMID 30069046)
- SBNO1: single-cell sequencing (PMID 30069046)
- SCAF11 (SR-related CTD associated factor 11): single-cell sequencing (PMID 30069046)
- SCAND2P: single-cell sequencing (PMID 30069046)
- SCAP: single-cell sequencing (PMID 30069046)
- SCIMP: single-cell sequencing (PMID 30069046)
- SCIN (scinderin): single-cell sequencing (PMID 30069046)
- SCN11A: single-cell sequencing (PMID 30069046)
- SCN2B: single-cell sequencing (PMID 30069046)
- SCNN1D: single-cell sequencing (PMID 30069046)
- SEC14L4: single-cell sequencing (PMID 30069046)
- SEC22C: single-cell sequencing (PMID 30069046)
- SEMA3E: single-cell sequencing (PMID 30069046)
- SEMA4F (ssemaphorin 4F): single-cell sequencing (PMID 30069046)
- SEMA5A: single-cell sequencing (PMID 30069046)
- SENP7: single-cell sequencing (PMID 30069046)
- SETD1B: single-cell sequencing (PMID 30069046)
- SETD4: single-cell sequencing (PMID 30069046)
- SFSWAP: single-cell sequencing (PMID 30069046)
- SGK3: single-cell sequencing (PMID 30069046)
- SGO1 (shugoshin 1): reported as SGOL1; single-cell sequencing (PMID 30069046)
- SGSM1: single-cell sequencing (PMID 30069046)
- SGTB: single-cell sequencing (PMID 30069046)
- SH3D19: single-cell sequencing (PMID 30069046)
- SHCBP1: single-cell sequencing (PMID 30069046)
- SHE: single-cell sequencing (PMID 30069046)
- SHFL: reported as C19orf66; single-cell sequencing (PMID 30069046)
- SHISA9: single-cell sequencing (PMID 30069046)
- SHROOM1: single-cell sequencing (PMID 30069046)
- SHROOM4: single-cell sequencing (PMID 30069046)
- SIAH3: single-cell sequencing (PMID 30069046)
- SIDT1: single-cell sequencing (PMID 30069046)
- SIGLEC11: single-cell sequencing (PMID 30069046)
- SIGLEC16: single-cell sequencing (PMID 30069046)
- SIRPB2: single-cell sequencing (PMID 30069046)
- SKIC2: single-cell sequencing (PMID 30069046)
- SLAMF6 (SLAM family member 6): single-cell sequencing (PMID 30069046)
- SLC12A6: single-cell sequencing (PMID 30069046)
- SLC14A2: single-cell sequencing (PMID 30069046)
- SLC16A7: single-cell sequencing (PMID 30069046)
- SLC22A5 (solute carrier family 22 member 5): single-cell sequencing (PMID 30069046)
- SLC22A9 (solute carrier family 22 member 9): single-cell sequencing (PMID 30069046)
- SLC25A15: single-cell sequencing (PMID 30069046)
- SLC25A29: single-cell sequencing (PMID 30069046)
- SLC25A36: single-cell sequencing (PMID 30069046)
- SLC28A2: single-cell sequencing (PMID 30069046)
- SLC29A3: single-cell sequencing (PMID 30069046)
- SLC2A11: single-cell sequencing (PMID 30069046)
- SLC2A3: single-cell sequencing (PMID 30069046)
- SLC31A1: single-cell sequencing (PMID 30069046)
- SLC35B4: single-cell sequencing (PMID 30069046)
- SLC35E1: single-cell sequencing (PMID 30069046)
- SLC35E2A: reported as SLC35E2; single-cell sequencing (PMID 30069046)
- SLC37A3: single-cell sequencing (PMID 30069046)
- SLC45A2: single-cell sequencing (PMID 30069046)
- SLC4A1: single-cell sequencing (PMID 30069046)
- SLC4A8: single-cell sequencing (PMID 30069046)
- SLC50A1: single-cell sequencing (PMID 30069046)
- SLC60A2: reported as KIAA1919; single-cell sequencing (PMID 30069046)
- SLC66A1: reported as PQLC2; single-cell sequencing (PMID 30069046)
- SLC67A2 (solute carrier family 67 member 2): single-cell sequencing (PMID 30069046)
- SLC6A20: single-cell sequencing (PMID 30069046)
- SLC6A4: single-cell sequencing (PMID 30069046)
- SLC71A3P: reported as HIATL2; single-cell sequencing (PMID 30069046)
- SLC7A11-AS1: single-cell sequencing (PMID 30069046)
- SLC7A14: single-cell sequencing (PMID 30069046)
- SLC7A5P2 (solute carrier family 7 member 5 pseudogene 2): single-cell sequencing (PMID 30069046)
- SLC7A6 (solute carrier family 7 member 6): single-cell sequencing (PMID 30069046)
- SLC9A7P1: single-cell sequencing (PMID 30069046)
- SLFN13: single-cell sequencing (PMID 30069046)
- SMCR5: single-cell sequencing (PMID 30069046)
- SMG1: single-cell sequencing (PMID 30069046)
- SMG7-AS1: single-cell sequencing (PMID 30069046)
- SMIM11: single-cell sequencing (PMID 30069046)
- SMYD4: single-cell sequencing (PMID 30069046)
- SNAP29: single-cell sequencing (PMID 30069046)
- SNAPC1: single-cell sequencing (PMID 30069046)
- SNAPC4: single-cell sequencing (PMID 30069046)
- SNHG12: single-cell sequencing (PMID 30069046)
- SNHG21: single-cell sequencing (PMID 30069046)
- SNHG7: single-cell sequencing (PMID 30069046)
- SNX29: single-cell sequencing (PMID 30069046)
- SPAG17 (sperm associated antigen 17): single-cell sequencing (PMID 30069046)
- SPART: reported as SPG20; single-cell sequencing (PMID 30069046)
- SPATS2: single-cell sequencing (PMID 30069046)
- SPEF2: single-cell sequencing (PMID 30069046)
- SPG7: single-cell sequencing (PMID 30069046)
- SPN: single-cell sequencing (PMID 30069046)
- SPRYD7: single-cell sequencing (PMID 30069046)
- SPTAN1: single-cell sequencing (PMID 30069046)
- SRCAP: single-cell sequencing (PMID 30069046)
- SRCIN1: single-cell sequencing (PMID 30069046)
- SREK1: single-cell sequencing (PMID 30069046)
- SREK1IP1: single-cell sequencing (PMID 30069046)
- SRFBP1: single-cell sequencing (PMID 30069046)
- SRGAP3: single-cell sequencing (PMID 30069046)
- SRSF11: single-cell sequencing (PMID 30069046)
- SSH1 (slingshot protein phosphatase 1): single-cell sequencing (PMID 30069046)
- SSTR2: single-cell sequencing (PMID 30069046)
- ST6GAL2: single-cell sequencing (PMID 30069046)
- STAG3L5P-PVRIG2P-PILRB: single-cell sequencing (PMID 30069046)
- STAT2: single-cell sequencing (PMID 30069046)
- STAU2-AS1: single-cell sequencing (PMID 30069046)
- STK33 (serine/threonine kinase 33): single-cell sequencing (PMID 30069046)
- STK36: single-cell sequencing (PMID 30069046)
- STOML1: single-cell sequencing (PMID 30069046)
- STX16: single-cell sequencing (PMID 30069046)
- STXBP4: single-cell sequencing (PMID 30069046)
- SUGP2: single-cell sequencing (PMID 30069046)
- SUV39H2: single-cell sequencing (PMID 30069046)
- SVOPL: single-cell sequencing (PMID 30069046)
- SYNE1: single-cell sequencing (PMID 30069046)
- SYNGAP1 (synaptic Ras GTPase activating protein 1): single-cell sequencing (PMID 30069046)
- SYNPO2L: single-cell sequencing (PMID 30069046)
- SYNRG (synergin gamma): single-cell sequencing (PMID 30069046)
- TADA2B: single-cell sequencing (PMID 30069046)
- TAF1: single-cell sequencing (PMID 30069046)
- TAF1A: single-cell sequencing (PMID 30069046)
- TAF8: single-cell sequencing (PMID 30069046)
- TAP2: single-cell sequencing (PMID 30069046)
- TARBP1: single-cell sequencing (PMID 30069046)
- TARS2: single-cell sequencing (PMID 30069046)
- TASL: reported as CXorf21; single-cell sequencing (PMID 30069046)
- TASOR2 (transcription activation suppressor family member 2): reported as FAM208B; single-cell sequencing (PMID 30069046)
- TBC1D3: single-cell sequencing (PMID 30069046)
- TBC1D32 (TBC1 domain family member 32): single-cell sequencing (PMID 30069046)
- TBC1D8: single-cell sequencing (PMID 30069046)
- TCEANC2: single-cell sequencing (PMID 30069046)
- TCF7: single-cell sequencing (PMID 30069046)
- TDP1: single-cell sequencing (PMID 30069046)
- TDRD3: single-cell sequencing (PMID 30069046)
- TECPR1: single-cell sequencing (PMID 30069046)
- TEKT4P2 (tektin 4 pseudogene 2): single-cell sequencing (PMID 30069046)
- TFDP2: single-cell sequencing (PMID 30069046)
- THEM4: single-cell sequencing (PMID 30069046)
- THUMPD3-AS1: single-cell sequencing (PMID 30069046)
- TIA1: single-cell sequencing (PMID 30069046)
- TIGAR: reported as C12orf5; single-cell sequencing (PMID 30069046)
- TIGD1 (tigger transposable element derived 1): single-cell sequencing (PMID 30069046)
- TIRAP: single-cell sequencing (PMID 30069046)
- TKFC: reported as DAK; single-cell sequencing (PMID 30069046)
- TLCD2: single-cell sequencing (PMID 30069046)
- TLK2: single-cell sequencing (PMID 30069046)
- TLR10: single-cell sequencing (PMID 30069046)
- TLR7: single-cell sequencing (PMID 30069046)
- TMC5 (transmembrane channel like 5): single-cell sequencing (PMID 30069046)
- TMEM120B: single-cell sequencing (PMID 30069046)
- TMEM156: single-cell sequencing (PMID 30069046)
- TMEM168: single-cell sequencing (PMID 30069046)
- TMEM17: single-cell sequencing (PMID 30069046)
- TMEM198B: single-cell sequencing (PMID 30069046)
- TMEM212: single-cell sequencing (PMID 30069046)
- TMEM236: single-cell sequencing (PMID 30069046)
- TMEM254-AS1: single-cell sequencing (PMID 30069046)
- TMEM267: reported as C5orf28; single-cell sequencing (PMID 30069046)
- TMEM67: single-cell sequencing (PMID 30069046)
- TMIGD2: single-cell sequencing (PMID 30069046)
- TMPRSS11B: single-cell sequencing (PMID 30069046)
- TMPRSS7: single-cell sequencing (PMID 30069046)
- TNFRSF10B: single-cell sequencing (PMID 30069046)
- TNFRSF25: single-cell sequencing (PMID 30069046)
- TNFRSF9 (TNF receptor superfamily member 9): single-cell sequencing (PMID 30069046)
- TNFSF15: single-cell sequencing (PMID 30069046)
- TNIP3: single-cell sequencing (PMID 30069046)
- TNRC6A: single-cell sequencing (PMID 30069046)
- TNRC6B: single-cell sequencing (PMID 30069046)
- TOGARAM2: reported as FAM179A; single-cell sequencing (PMID 30069046)
- TONSL: single-cell sequencing (PMID 30069046)
- TOP3A: single-cell sequencing (PMID 30069046)
- TPT1-AS1 (TPT1 antisense RNA 1): single-cell sequencing (PMID 30069046)
- TPTE2P1: single-cell sequencing (PMID 30069046)
- TRAF3IP2: single-cell sequencing (PMID 30069046)
- TRAF6: single-cell sequencing (PMID 30069046)
- TRIM3: single-cell sequencing (PMID 30069046)
- TRIM41: single-cell sequencing (PMID 30069046)
- TRIM52: single-cell sequencing (PMID 30069046)
- TRIM52-AS1 (TRIM52 antisense RNA 1): single-cell sequencing (PMID 30069046)
- TRIM58: single-cell sequencing (PMID 30069046)
- TRIM65: single-cell sequencing (PMID 30069046)
- TRIM72: single-cell sequencing (PMID 30069046)
- TRIP11: single-cell sequencing (PMID 30069046)
- TRIP13: single-cell sequencing (PMID 30069046)
- TRMT9B: reported as KIAA1456; single-cell sequencing (PMID 30069046)
- TRMU: single-cell sequencing (PMID 30069046)
- TRPM7 (transient receptor potential cation channel subfamily M member 7): single-cell sequencing (PMID 30069046)
- TSC22D1-AS1: single-cell sequencing (PMID 30069046)
- TSHZ2: single-cell sequencing (PMID 30069046)
- TSIX (TSIX transcript, XIST antisense RNA): single-cell sequencing (PMID 30069046)
- TSNARE1: single-cell sequencing (PMID 30069046)
- TSPOAP1: reported as BZRAP1; single-cell sequencing (PMID 30069046)
- TSPYL4: single-cell sequencing (PMID 30069046)
- TSR1: single-cell sequencing (PMID 30069046)
- TSTD3P: single-cell sequencing (PMID 30069046)
- TTC12 (tetratricopeptide repeat domain 12): single-cell sequencing (PMID 30069046)
- TTC14: single-cell sequencing (PMID 30069046)
- TTC23: single-cell sequencing (PMID 30069046)
- TTLL3: single-cell sequencing (PMID 30069046)
- TTPAL: single-cell sequencing (PMID 30069046)
- TUBD1: single-cell sequencing (PMID 30069046)
- TUBGCP4: single-cell sequencing (PMID 30069046)
- TXLNGY: single-cell sequencing (PMID 30069046)
- TYW5: single-cell sequencing (PMID 30069046)
- UBE2G2 (ubiquitin conjugating enzyme E2 G2): single-cell sequencing (PMID 30069046)
- UBE2Q2P1: single-cell sequencing (PMID 30069046)
- UBIAD1: single-cell sequencing (PMID 30069046)
- UBN2: single-cell sequencing (PMID 30069046)
- UBOX5: single-cell sequencing (PMID 30069046)
- UCKL1-AS1: single-cell sequencing (PMID 30069046)
- UGDH-AS1: single-cell sequencing (PMID 30069046)
- UGGT1: single-cell sequencing (PMID 30069046)
- UGT2B15: single-cell sequencing (PMID 30069046)
- UNKL: single-cell sequencing (PMID 30069046)
- USP2: single-cell sequencing (PMID 30069046)
- USP28: single-cell sequencing (PMID 30069046)
- USP34 (ubiquitin specific peptidase 34): single-cell sequencing (PMID 30069046)
- USP40: single-cell sequencing (PMID 30069046)
- USP43: single-cell sequencing (PMID 30069046)
- USP49: single-cell sequencing (PMID 30069046)
- USP54: single-cell sequencing (PMID 30069046)
- UTP23: single-cell sequencing (PMID 30069046)
- UTRN (utrophin): single-cell sequencing (PMID 30069046)
- UVSSA: single-cell sequencing (PMID 30069046)
- VIRMA: reported as KIAA1429; single-cell sequencing (PMID 30069046)
- VN1R10P: single-cell sequencing (PMID 30069046)
- VNN1: single-cell sequencing (PMID 30069046)
- VNN3P: reported as VNN3; single-cell sequencing (PMID 30069046)
- VPS11: single-cell sequencing (PMID 30069046)
- VPS13A: single-cell sequencing (PMID 30069046)
- VPS13B: single-cell sequencing (PMID 30069046)
- VPS33A: single-cell sequencing (PMID 30069046)
- VPS39: single-cell sequencing (PMID 30069046)
- VPS53: single-cell sequencing (PMID 30069046)
- VSIG1: single-cell sequencing (PMID 30069046)
- VSTM4: single-cell sequencing (PMID 30069046)
- VWA3A: single-cell sequencing (PMID 30069046)
- VWDE: single-cell sequencing (PMID 30069046)
- WASHC4: reported as KIAA1033; single-cell sequencing (PMID 30069046)
- WDPCP: single-cell sequencing (PMID 30069046)
- WDR17: single-cell sequencing (PMID 30069046)
- WDR27: single-cell sequencing (PMID 30069046)
- WDR45: single-cell sequencing (PMID 30069046)
- WDR73: single-cell sequencing (PMID 30069046)
- WDR93: single-cell sequencing (PMID 30069046)
- WSB1: single-cell sequencing (PMID 30069046)
- WWOX: single-cell sequencing (PMID 30069046)
- XAF1: single-cell sequencing (PMID 30069046)
- XIAP: single-cell sequencing (PMID 30069046)
- XPA: single-cell sequencing (PMID 30069046)
- XPC: single-cell sequencing (PMID 30069046)
- XRCC2: single-cell sequencing (PMID 30069046)
- XRN1: single-cell sequencing (PMID 30069046)
- YARS2: single-cell sequencing (PMID 30069046)
- YEATS2: single-cell sequencing (PMID 30069046)
- ZBBX: single-cell sequencing (PMID 30069046)
- ZBP1: single-cell sequencing (PMID 30069046)
- ZBTB11-AS1: single-cell sequencing (PMID 30069046)
- ZBTB8A: single-cell sequencing (PMID 30069046)
- ZC3H12D: single-cell sequencing (PMID 30069046)
- ZC3H3: single-cell sequencing (PMID 30069046)
- ZC3H6: single-cell sequencing (PMID 30069046)
- ZCWPW1: single-cell sequencing (PMID 30069046)
- ZDHHC15: single-cell sequencing (PMID 30069046)
- ZDHHC21 (zDHHC palmitoyltransferase 21): single-cell sequencing (PMID 30069046)
- ZFP14: single-cell sequencing (PMID 30069046)
- ZFYVE16: single-cell sequencing (PMID 30069046)
- ZFYVE27: single-cell sequencing (PMID 30069046)
- ZKSCAN1: single-cell sequencing (PMID 30069046)
- ZMAT3: single-cell sequencing (PMID 30069046)
- ZMYM5: single-cell sequencing (PMID 30069046)
- ZNF106: single-cell sequencing (PMID 30069046)
- ZNF114: single-cell sequencing (PMID 30069046)
- ZNF124: single-cell sequencing (PMID 30069046)
- ZNF135: single-cell sequencing (PMID 30069046)
- ZNF154: single-cell sequencing (PMID 30069046)
- ZNF169: single-cell sequencing (PMID 30069046)
- ZNF23: single-cell sequencing (PMID 30069046)
- ZNF234: single-cell sequencing (PMID 30069046)
- ZNF250: single-cell sequencing (PMID 30069046)
- ZNF251: single-cell sequencing (PMID 30069046)
- ZNF264: single-cell sequencing (PMID 30069046)
- ZNF273: single-cell sequencing (PMID 30069046)
- ZNF277: single-cell sequencing (PMID 30069046)
- ZNF3 (zinc finger protein 3): single-cell sequencing (PMID 30069046)
- ZNF302: single-cell sequencing (PMID 30069046)
- ZNF316: single-cell sequencing (PMID 30069046)
- ZNF320: single-cell sequencing (PMID 30069046)
- ZNF321P: single-cell sequencing (PMID 30069046)
- ZNF33B: single-cell sequencing (PMID 30069046)
- ZNF34 (zinc finger protein 34): single-cell sequencing (PMID 30069046)
- ZNF343 (zinc finger protein 343): single-cell sequencing (PMID 30069046)
- ZNF365: single-cell sequencing (PMID 30069046)
- ZNF37A: single-cell sequencing (PMID 30069046)
- ZNF398: single-cell sequencing (PMID 30069046)
- ZNF417: single-cell sequencing (PMID 30069046)
- ZNF426: single-cell sequencing (PMID 30069046)
- ZNF429: single-cell sequencing (PMID 30069046)
- ZNF440: single-cell sequencing (PMID 30069046)
- ZNF445: single-cell sequencing (PMID 30069046)
- ZNF454: single-cell sequencing (PMID 30069046)
- ZNF461: single-cell sequencing (PMID 30069046)
- ZNF483: single-cell sequencing (PMID 30069046)
- ZNF514: single-cell sequencing (PMID 30069046)
- ZNF519: single-cell sequencing (PMID 30069046)
- ZNF526: single-cell sequencing (PMID 30069046)
- ZNF549: single-cell sequencing (PMID 30069046)
- ZNF551 (zinc finger protein 551): single-cell sequencing (PMID 30069046)
- ZNF554: single-cell sequencing (PMID 30069046)
- ZNF555: single-cell sequencing (PMID 30069046)
- ZNF556: single-cell sequencing (PMID 30069046)
- ZNF561: single-cell sequencing (PMID 30069046)
- ZNF563: single-cell sequencing (PMID 30069046)
- ZNF587 (zinc finger protein 587): single-cell sequencing (PMID 30069046)
- ZNF606 (zinc finger protein 606): single-cell sequencing (PMID 30069046)
- ZNF621: single-cell sequencing (PMID 30069046)
- ZNF625: single-cell sequencing (PMID 30069046)
- ZNF655: single-cell sequencing (PMID 30069046)
- ZNF665: single-cell sequencing (PMID 30069046)
- ZNF669: single-cell sequencing (PMID 30069046)
- ZNF692: single-cell sequencing (PMID 30069046)
- ZNF696: single-cell sequencing (PMID 30069046)
- ZNF713: single-cell sequencing (PMID 30069046)
- ZNF714 (zinc finger protein 714): single-cell sequencing (PMID 30069046)
- ZNF716: single-cell sequencing (PMID 30069046)
- ZNF728: single-cell sequencing (PMID 30069046)
- ZNF737: single-cell sequencing (PMID 30069046)
- ZNF749: single-cell sequencing (PMID 30069046)
- ZNF761: single-cell sequencing (PMID 30069046)
- ZNF763: single-cell sequencing (PMID 30069046)
- ZNF766: single-cell sequencing (PMID 30069046)
- ZNF773: single-cell sequencing (PMID 30069046)
- ZNF785: single-cell sequencing (PMID 30069046)
- ZNF791: single-cell sequencing (PMID 30069046)
- ZNF793: single-cell sequencing (PMID 30069046)
- ZNF816-ZNF321P: single-cell sequencing (PMID 30069046)
- ZNF83: single-cell sequencing (PMID 30069046)
- ZNF841: single-cell sequencing (PMID 30069046)
- ZNF862: single-cell sequencing (PMID 30069046)
- ZNF865: single-cell sequencing (PMID 30069046)
- ZNF875: reported as HKR1; single-cell sequencing (PMID 30069046)
- ZNRF3-AS1: single-cell sequencing (PMID 30069046)

Cell type: SLC16A7+ cell, Lung
Cell Ontology: CL:0000066
Papers: A single-cell atlas of the airway epithelium reveals the CFTR-rich pulmonary ionocyte. Nature 2018 (PMID 30069046)
